endodermal cell differentiation
Canis lupus familiaris, Gene Ontology annotations

The process in which a relatively unspecialized cell acquires the specialized features of an endoderm cell, a cell of the inner of the three germ layers of the embryo.

Identifier: GO:0035987
Synonyms: endoderm cell differentiation
Parent terms: is a cell differentiation; part of endoderm formation
Child terms with annotated genes: endodermal cell fate commitment (6)
Aspect: biological process
Evidence codes: IBA biological aspect of ancestor; IEA electronic annotation

Genes annotated directly (1):
- COL12A1 (collagen type XII alpha 1 chain): involved in, IBA; IEA

Genes annotated directly: involved in, IEA (19):
COL4A2, COL6A1, COL8A1, FN1, INHBA, ITGA4, ITGA5, ITGA7, ITGAV, ITGB5, LAMA3, LAMB3, MMP14, MMP15, MMP2, MMP8, MMP9, SETD2, VTN

Further genes annotated to more specific terms (6):
CTR9, EOMES, LEO1, PAF1, RTF1, SOX17
